# evh1

Organism: Homo sapiens
Source: Harmonizome dataset GeneRIF Biological Term Annotations
Set type: biological term
Association: gene-biological term associations from literature-supported statements describing functions of genes
Measurement: association by literature curation

Genes (10):
- WIPF1 (WAS/WASL interacting protein family member 1)
- SPRED2 (sprouty related EVH1 domain containing 2)
- WAS (WASP actin nucleation promoting factor)
- TES (testin LIM domain protein)
- ENAH (ENAH actin regulator)
- SPRED1 (sprouty related EVH1 domain containing 1)
- ATXN3 (ataxin 3)
- HOMER3 (homer scaffold protein 3)
- ACE (angiotensin I converting enzyme)
- LGALS1 (galectin 1)
